Permanent Neonatal Diabetes Mellitus 1
Rattus norvegicus, Rat Genome Database disease ontology annotations

Identifier: DOID:9002261
Synonyms: PNDM1
Parent terms: is a permanent neonatal diabetes mellitus
Evidence codes: ISO sequence orthology

Genes annotated directly (3):
- Abcc8 (ATP binding cassette subfamily C member 8): ISO from ClinVar PMID:10204114
- Kcnj11 (potassium inwardly-rectifying channel, subfamily J, member 11): ISO from ClinVar PMID:10559219
- Gck (glucokinase): ISO from OMIM; ISO from ClinVar PMID:10426385
